# TG(14:1(9Z)/20:5(5Z,8Z,11Z,14Z,17Z)/22:6(4Z,7Z,10Z,13Z,16Z,19Z))

Organism: Homo sapiens
Source: Harmonizome dataset HMDB Metabolites of Enzymes
Set type: metabolite
Association: protein-metabolite associations by manual literature curation
Measurement: association by literature curation

Genes (34):
- MOGAT2 (monoacylglycerol O-acyltransferase 2)
- LPL (lipoprotein lipase)
- MOGAT1 (monoacylglycerol O-acyltransferase 1)
- PNLIPRP1 (pancreatic lipase related protein 1)
- CPT1A (carnitine palmitoyltransferase 1A)
- CPT2 (carnitine palmitoyltransferase 2)
- APOE (apolipoprotein E)
- MOGAT3 (monoacylglycerol O-acyltransferase 3)
- PNLIPRP2 (pancreatic lipase related protein 2 (gene/pseudogene))
- P4HB (prolyl 4-hydroxylase subunit beta)
- APOA4 (apolipoprotein A4)
- APOC3 (apolipoprotein C3)
- MGLL (monoglyceride lipase)
- CES1 (carboxylesterase 1)
- DGAT2 (diacylglycerol O-acyltransferase 2)
- APOB (apolipoprotein B)
- CPT1B (carnitine palmitoyltransferase 1B)
- PNPLA4 (patatin like domain 4, phospholipase and triacylglycerol lipase)
- PNPLA3 (patatin like domain 3, 1-acylglycerol-3-phosphate O-acyltransferase)
- APOA5 (apolipoprotein A5)
- MTTP (microsomal triglyceride transfer protein)
- APOA1 (apolipoprotein A1)
- LIPE (lipase E, hormone sensitive type)
- SLC27A1 (solute carrier family 27 member 1)
- PLB1 (phospholipase B1)
- CD36 (CD36 molecule (CD36 blood group))
- DGAT1 (diacylglycerol O-acyltransferase 1)
- LIPF (lipase F, gastric type)
- LIPC (lipase C, hepatic type)
- CEL (carboxyl ester lipase)
- LIPG (lipase G, endothelial type)
- LIPA (lipase A, lysosomal acid type)
- CETP (cholesteryl ester transfer protein)
- PNLIP (pancreatic lipase)

Link: http://www.hmdb.ca/metabolites/HMDB48343
